# Signaling by FGFR1

Organism: Homo sapiens
Source: Harmonizome dataset Reactome Pathways 2024
Set type: pathway
Association: protein-pathway associations from curated pathways
Measurement: association by literature curation

Genes (52):
- GRB2 (growth factor receptor bound protein 2)
- SHC1 (SHC adaptor protein 1)
- FGF20 (fibroblast growth factor 20)
- SPRED1 (sprouty related EVH1 domain containing 1)
- GAB1 (GRB2 associated binding protein 1)
- PPP2CA (protein phosphatase 2 catalytic subunit alpha)
- FGF1 (fibroblast growth factor 1)
- UBB (ubiquitin B)
- PPP2CB (protein phosphatase 2 catalytic subunit beta)
- SOS1 (SOS Ras/Rac guanine nucleotide exchange factor 1)
- NRAS (NRAS proto-oncogene, GTPase)
- TGFBR3 (transforming growth factor beta receptor 3)
- FGF23 (fibroblast growth factor 23)
- RPS27A (ribosomal protein S27a)
- FGFRL1 (fibroblast growth factor receptor like 1)
- MKNK1 (MAPK interacting serine/threonine kinase 1)
- FGF4 (fibroblast growth factor 4)
- FGF2 (fibroblast growth factor 2)
- FGF9 (fibroblast growth factor 9)
- KL (klotho)
- PPP2R1A (protein phosphatase 2 scaffold subunit Aalpha)
- SPRED2 (sprouty related EVH1 domain containing 2)
- HRAS (HRas proto-oncogene, GTPase)
- FLRT1 (fibronectin leucine rich transmembrane protein 1)
- PIK3CA (phosphatidylinositol-4,5-bisphosphate 3-kinase catalytic subunit alpha)
- ANOS1 (anosmin 1)
- FGF5 (fibroblast growth factor 5)
- FGFR1 (fibroblast growth factor receptor 1)
- FGF18 (fibroblast growth factor 18)
- KRAS (KRas proto-oncogene, GTPase)
- FRS2 (fibroblast growth factor receptor substrate 2)
- FGF22 (fibroblast growth factor 22)
- UBC (ubiquitin C)
- GIPC1 (GIPC PDZ domain containing family member 1)
- PIK3R1 (phosphoinositide-3-kinase regulatory subunit 1)
- UBA52 (ubiquitin A-52 residue ribosomal protein fusion product 1)
- PLCG1 (phospholipase C gamma 1)
- FGF17 (fibroblast growth factor 17)
- FGF3 (fibroblast growth factor 3)
- CBL (Cbl proto-oncogene)
- FLRT2 (fibronectin leucine rich transmembrane protein 2)
- BRAF (B-Raf proto-oncogene, serine/threonine kinase)
- FGF6 (fibroblast growth factor 6)
- SRC (SRC proto-oncogene, non-receptor tyrosine kinase)
- FGF10 (fibroblast growth factor 10)
- MAPK1 (mitogen-activated protein kinase 1)
- MAPK3 (mitogen-activated protein kinase 3)
- SPRY2 (sprouty RTK signaling antagonist 2)
- FGF8 (fibroblast growth factor 8)
- FRS3 (fibroblast growth factor receptor substrate 3)
- PTPN11 (protein tyrosine phosphatase non-receptor type 11)
- FLRT3 (fibronectin leucine rich transmembrane protein 3)

Link: https://reactome.org/PathwayBrowser/#/R-HSA-5654736
